GO term: thyrotropin-releasing hormone receptor activity
Species: Caenorhabditis elegans
Database: Gene Ontology annotations
Description: Combining with thyrotropin-releasing hormone to initiate a change in cell activity.
Identifier: GO:0004997
Parent terms: is a G protein-coupled receptor activity
Aspect: molecular function
Evidence codes: IBA biological aspect of ancestor; IEA electronic annotation

Genes annotated directly (2):
- npr-20 (Thyrotropin-releasing hormone receptor): enables, IEA
- trhr-1 (Thyrotropin-releasing hormone receptor): enables, IEA; IBA
